Organism: Sus scrofa
Source: Gene Ontology annotations
Aspect: biological process
Evidence codes: IEA electronic annotation

Genes annotated directly (1):
- RIC1 (RIC1 homolog, RAB6A GEF complex partner 1): involved in, IEA

Further genes annotated to more specific terms (6):
- ADTRP (androgen dependent TFPI regulating protein)
- BMP2 (bone morphogenetic protein 2)
- IER3IP1 (immediate early response 3 interacting protein 1)
- NOTCH1 (notch receptor 1)
- TNFRSF1A (TNF receptor superfamily member 1A)
- TNFRSF1B (TNF receptor superfamily member 1B)

GO term: regulation of extracellular matrix constituent secretion
Any process that modulates the rate, frequency, or extent of the controlled release of molecules that form the extracellular matrix, including carbohydrates and glycoproteins by a cell or a group of cells.
Identifier: GO:0003330
Parent terms: is a regulation of extracellular matrix organization; is a regulation of secretion by cell
Regulates: regulates extracellular matrix constituent secretion
Child terms with annotated genes: positive regulation of extracellular matrix constituent secretion (2); negative regulation of extracellular matrix constituent secretion (4)
